Organism: Caenorhabditis elegans
Source: Gene Ontology annotations
Aspect: molecular function
Evidence codes: IBA biological aspect of ancestor; IEA electronic annotation

Genes annotated directly (2):
- W06B4.1 (Lipase_3 domain-containing protein): enables, IEA; IBA
- W06B4.2: enables, IEA; IBA

GO term: N-acetylglucosamine kinase activity
Catalysis of the reaction: N-acetyl-D-glucosamine + ATP = N-acetyl-D-glucosamine 6-phosphate + ADP + H+.
Identifier: GO:0045127
Parent terms: is a carbohydrate kinase activity
